Gene list: steroid biosynthetic process
Species: Homo sapiens
Database: Harmonizome dataset GO Biological Process Annotations 2023
Description: The chemical reactions and pathways resulting in the formation of steroids, compounds with a 1,2,cyclopentanoperhydrophenanthrene nucleus; includes de novo formation and steroid interconversion by modification. (Gene Ontology, GO_0006694)
Link: http://amigo.geneontology.org/amigo/term/GO_0006694
Set type: biological process
Association: gene-biological process associations from curated gene annotations
Measurement: association by literature curation

Genes (51):
ABCB11, ABCD3, ACOT8, ACOX2, AKR1C3, AKR1C4, AKR1D1, AMACR, BAAT, CH25H, CYP17A1, CYP19A1, CYP21A2, CYP27A1, CYP39A1, CYP46A1, CYP51A1, CYP7A1, CYP7B1, CYP8B1, DHRS11, FAXDC2, FDFT1, FDXR, GUCY2C,
HMGCR, HSD17B1, HSD17B10, HSD17B3, HSD3B1, HSD3B2, HSD3B7, LSS, MSMO1, OSBP, OSBPL1A, OSBPL2, OSBPL3, OSBPL6, OSBPL7, OSBPL9, PMVK, PRKAG2, PRLR, RDH8, SCP2, SLC27A2, SLC27A5, SQLE, SRD5A1,
SRD5A2
